Organism: Homo sapiens
Source: Enrichr library BioPlex 2017
Set type: proteins that physically interact with the named protein or belong to its complex
Resource: http://bioplex.hms.harvard.edu/

Genes (38):
- URI1 (URI1 prefoldin like chaperone)
- CSNK2B (casein kinase 2 beta)
- UXT (ubiquitously expressed prefoldin like chaperone)
- POLR1C (RNA polymerase I and III subunit C)
- POLR3A (RNA polymerase III subunit A)
- BRMS1 (BRMS1 transcriptional repressor and anoikis regulator)
- POLR1G (RNA polymerase I subunit G)
- POLR3G (RNA polymerase III subunit G)
- CSNK2A2 (casein kinase 2 alpha 2)
- POLR3H (RNA polymerase III subunit H)
- PIH1D1 (PIH1 domain containing 1)
- GPN3 (GPN-loop GTPase 3)
- POLR1B (RNA polymerase I subunit B)
- SUPT6H (SPT6 homolog, histone chaperone and transcription elongation factor)
- POLR1A (RNA polymerase I subunit A)
- POLR2I (RNA polymerase II subunit I)
- ST7 (suppression of tumorigenicity 7)
- POLR3E (RNA polymerase III subunit E)
- LMO2 (LIM domain only 2)
- POLR3D (RNA polymerase III subunit D)
- POLR2M (RNA polymerase II subunit M)
- POLR2G (RNA polymerase II subunit G)
- POLR2D (RNA polymerase II subunit D)
- ZNF589 (zinc finger protein 589)
- CSNK2A1 (casein kinase 2 alpha 1)
- POLR3C (RNA polymerase III subunit C)
- SPINDOC (spindlin interactor and repressor of chromatin binding)
- POLR3K (RNA polymerase III subunit K)
- RECQL5 (RecQ like helicase 5)
- RPAP2 (RNA polymerase II associated protein 2)
- POLR1E (RNA polymerase I subunit E)
- POLR3B (RNA polymerase III subunit B)
- PPP1CA (protein phosphatase 1 catalytic subunit alpha)
- POLR2L (RNA polymerase II, I and III subunit L)
- POLR2A (RNA polymerase II subunit A)
- RPRD1B (regulation of nuclear pre-mRNA domain containing 1B)
- POLR3F (RNA polymerase III subunit F)
- HELB (DNA helicase B)

Gene list: POLR2E
